Organism: Rattus norvegicus
Source: Rat Genome Database disease ontology annotations
Evidence codes: ISO sequence orthology

Genes annotated directly (2):
- Clpx (caseinolytic mitochondrial matrix peptidase chaperone subunit X): ISO from OMIM; ISO from ClinVar PMID:25741868
- Fech (ferrochelatase): ISO from ClinVar PMID:11753383

Disease: Erythropoietic Protoporphyria 2
An autosomal dominant metabolic disorder of heme biosynthesis, resulting in abnormal accumulation of the heme biosynthesis intermediate protoporphyrin IX (PPIX). (OMIM)
Identifier: DOID:9009003
Synonyms: EPP2
Parent terms: is a erythropoietic protoporphyria
